Set: acylglycerol homeostasis
Species: Homo sapiens
Database: Harmonizome dataset GO Biological Process Annotations 2025
Description: Any process involved in the maintenance of an internal steady state of acylglycerol within an organism or cell. (Gene Ontology, GO_0055090)
Link: http://amigo.geneontology.org/amigo/term/GO:0055090
Set type: biological process
Association: gene-biological process associations from curated gene annotations
Measurement: association by literature curation

Genes (27):
ACSM2A, ANGPTL3, ANGPTL4, ANGPTL8, APOA1, APOA4, APOA5, APOC2, APOC3, APOC4, APOE, CETP, GPIHBP1, HNF1A, IL18, LIPC, LPL, MAP4K5, MLXIPL, MTLN, NR1H3, OSBPL11, OSBPL8, PLA2G12B, PNPLA8,
RORA, SCARB1
